Organism: Bos taurus
Source: Gene Ontology annotations
Aspect: molecular function
Evidence codes: IBA biological aspect of ancestor

Genes annotated directly (1):
- GCHFR: enables, IBA

GO term: GTP cyclohydrolase I regulator activity
Binds to and modulates the activity of GTP cyclohydrolase I. GTP cyclohydrolase I activity catalyzes the reaction: GTP + 2 H2O = formate + 2-amino-4-hydroxy-6-(erythro-1,2,3-trihydroxypropyl)-dihydropteridine triphosphate.
Identifier: GO:0060308
Parent terms: is a enzyme regulator activity
